Gene list: PMC7979715-41467 2021 21960 MOESM4 ESM.xlsx-CHD4-down-Gene Name
Species: Homo sapiens
Database: Enrichr library Rummagene signatures
Study: PMC7979715
Set type: gene sets mined from supplementary tables of open-access papers
Resource: https://rummagene.com/

Labelled down (308):
PFAS, DMTN, TBC1D17, BCL9, B3GALT6, SLC1A1, GNAZ, UBQLN4, SEMA4F, IRAK1, SNAI2, TTLL1, ANO8, F2RL3, SMAD6, DOK1, ULK1, EMILIN3, FRG2, KBTBD4, JOSD2, SMO, CABP1, TNFAIP1, MINK1,
ZNF768, LHX6, MLLT1, H6PD, LRRC27, SULT2B1, LLGL2, BACE1, F2RL1, HCN2, TTLL4, ITGA11, CSNK1E, LY6G5B, IL17RD, BRSK2, ZNF735, KIAA0319, CPN1, SULT1A2, ZFP28, ADAMTS1, CADPS, OTUB2, NFKBIZ,
SLC35E2B, MORN2, MTHFSD, DNAAF3, ATP6V1E2, DCLK2, ZFP14, AJM1, ENHO, ATP8B1, MAPT, STOX1, PRSS53, CDK5, RTL6, GRAMD1C, SULT1A1, SLC68A1, SH2B3, ECE2, RAB39B, SKIC2, AMZ1, WWC1, TUBB3,
ITGA3, TPTEP2-CSNK1E, TMEM108, BMF, MAPKBP1, ZNF341, E2F2, PCBP3, MCRIP1, KCTD20, GNPTAB, SULT1A3, CDK5R2, FRG2B, TYSND1, UNC5B, LZTS1, ZNF506, GPR55, PPM1J, PRIMA1, COL13A1, ULK3, MNS1, VASH1,
DEPTOR, PARD6A, ZFP37, MTMR11, BLCAP, IGFBP5, PLEKHG4, TRAF1, ZMYND10, PER2, ITIH5, CNIH2, TMEM145, BSN, RARG, PARP4, INKA2, EXD2, HLF, PCDHGA12, ADCY2, TESMIN, SH2B2, SULT1A4, PATL1,
PCOLCE2, ESYT1, COL22A1, TRIB2, HGSNAT, RFX2, ITGA2, ARHGAP33, ZNF219, ENTPD5, SYT11, KIF26B, BARHL2, DGAT2, DACT1, PCDHGA6, NECTIN1, MARVELD1, SHROOM4, ARFGEF3, PTCH1, PCDHGA9, KLK1, BCAT2, HPSE,
PANX2, SLC24A4, LRP11, GABRA5, CASS4, COL19A1, PPP1R11, JUN, CCDC159, DTX4, VEGFC, MOCOS, RNASE1, PPM1F, TEP1, CECR2, NPTX1, ACOT13, FAHD2B, LRFN3, ANG, NRL, LAMA4, FAM241B, ENTREP3,
NELFE, CCDC167, KCNH4, MAP2K6, MAGEE1, ZNF184, PLAGL2, SCAMP5, TPBGL, SOBP, SERPINB2, NCS1, SLC22A5, ZNF722, ZNF524, BBOF1, TSLIG3C, RSKR, FBF1, GOLGA7B, FOXD2, NUDT17, ADGRL1, KLF17, C1QL1,
CHD4, NFATC2, VIPR1, FAHD2A, TUBA1A, DIXDC1, PTPN18, LRRK2, S100A11, DRC3, IER5, CHRNB2, ARHGAP44, RNF41, SPATA33, LMF1, RLBP1, WNT2B, SPAG8, MICAL2, ANKRD52, C1QL4, MTA1, FABP7, NPRL3,
CCDC121, POU3F1, IFIT2, MEX3A, ZNF486, GNG2, IGDCC3, TMCC2, IRF9, DBNDD1, CHST5, PCDHB2, ZNF32, PTPRZ1, CARMIL1, RNF207, DLX2, PCYT1B, DPAGT1, CCDC92, IFI44, MARCKSL1, MANEA, STRADA, PTPRH,
LRRC46, PCDHGA10, ZNF287, SCARA5, CBX2, PCDHGA7, RUBCNL, OLFM1, IL4R, SLC35E2A, RND1, SBK1, GRAMD4, DUSP18, SEMA4C, MYO5A, TM9SF1, ZNF239, ELOVL3, SAMD5, ERI3, FRG2C, SEMA6C, DDX60, LENG9,
GMEB1, SYP, ZNF679, MATN3, DISP2, KCTD12, PHOSPHO1, ANGPTL6, RGP1, THEM6, SAMD15, TBX2, GPR158, WDR17, MON1A, STPG1, TERT, MYB, PPP1R16A, B4GALNT1, CHST6, ASNS, SLC5A6, DYRK1B, SOCS2,
ALCAM, TRIM45, RIMS3, SEMA4G, MBD6, RABGGTA, SYTL3, MAP2
